Organism: Mus musculus
Source: miEAA, GO Annotations indirect mature

microRNAs (273):
mmu-miR-1258-5p, mmu-miR-5120, mmu-miR-384-5p, mmu-miR-686, mmu-miR-17-5p, mmu-miR-24-3p, mmu-miR-1264-3p, mmu-miR-1198-5p, mmu-miR-1904, mmu-miR-33-5p, mmu-miR-344g-3p, mmu-miR-491-5p, mmu-miR-343, mmu-miR-875-3p, mmu-miR-345-5p, mmu-miR-883a-5p, mmu-miR-1929-5p, mmu-miR-101b-3p, mmu-miR-149-5p, mmu-miR-760-3p, mmu-miR-296-5p, mmu-miR-466a-3p, mmu-let-7c-5p, mmu-miR-133a-3p, mmu-miR-3102-3p,
mmu-miR-503-5p, mmu-miR-93-5p, mmu-miR-129-5p, mmu-miR-497a-5p, mmu-miR-184-3p, mmu-miR-467f, mmu-miR-680, mmu-miR-500-3p, mmu-miR-758-3p, mmu-miR-3475-3p, mmu-miR-466n-3p, mmu-miR-3089-5p, mmu-miR-466n-5p, mmu-miR-3105-3p, mmu-miR-363-3p, mmu-miR-16-5p, mmu-miR-466p-5p, mmu-miR-490-3p, mmu-miR-543-3p, mmu-miR-1962, mmu-miR-125b-1-3p, mmu-miR-26a-5p, mmu-miR-3064-3p, mmu-miR-297b-3p, mmu-miR-467g,
mmu-miR-466p-3p, mmu-miR-696, mmu-miR-324-3p, mmu-miR-98-5p, mmu-miR-294-3p, mmu-miR-298-5p, mmu-miR-206-3p, mmu-miR-470-5p, mmu-miR-449a-5p, mmu-miR-297a-5p, mmu-miR-615-5p, mmu-miR-5626-3p, mmu-miR-467h, mmu-miR-136-5p, mmu-miR-592-5p, mmu-miR-5114, mmu-miR-683, mmu-miR-295-3p, mmu-miR-302d-3p, mmu-miR-759, mmu-miR-195a-5p, mmu-miR-30e-5p, mmu-miR-1892, mmu-miR-466b-3p, mmu-miR-425-5p,
mmu-miR-466e-3p, mmu-miR-374b-5p, mmu-miR-302a-3p, mmu-miR-466c-3p, mmu-let-7f-5p, mmu-miR-362-5p, mmu-miR-369-3p, mmu-miR-323-5p, mmu-miR-30d-5p, mmu-miR-669m-5p, mmu-miR-3098-3p, mmu-miR-125b-5p, mmu-miR-30c-5p, mmu-miR-134-5p, mmu-miR-139-5p, mmu-miR-155-5p, mmu-miR-335-3p, mmu-miR-539-3p, mmu-miR-677-5p, mmu-miR-369-5p, mmu-miR-19b-3p, mmu-miR-223-3p, mmu-miR-384-3p, mmu-miR-5133, mmu-miR-301b-3p,
mmu-miR-5101, mmu-miR-129-2-3p, mmu-miR-804, mmu-miR-1195, mmu-miR-323-3p, mmu-miR-493-3p, mmu-miR-3473c, mmu-miR-3082-5p, mmu-miR-5135, mmu-miR-362-3p, mmu-miR-27a-3p, mmu-miR-182-5p, mmu-miR-5110, mmu-miR-467e-5p, mmu-miR-511-3p, mmu-miR-125a-3p, mmu-miR-466l-5p, mmu-miR-5129-5p, mmu-miR-344-3p, mmu-miR-880-3p, mmu-miR-181c-5p, mmu-miR-129-1-3p, mmu-miR-376a-3p, mmu-let-7i-5p, mmu-miR-224-5p,
mmu-miR-466q, mmu-miR-10a-5p, mmu-miR-216a-5p, mmu-miR-377-3p, mmu-miR-6951-3p, mmu-miR-703, mmu-miR-467b-5p, mmu-miR-466e-5p, mmu-miR-3103-3p, mmu-miR-1930-5p, mmu-miR-200b-3p, mmu-miR-124-3p, mmu-miR-665-3p, mmu-miR-3470b, mmu-miR-3470a, mmu-miR-879-5p, mmu-miR-27a-5p, mmu-miR-181b-5p, mmu-miR-142a-3p, mmu-miR-202-3p, mmu-miR-145a-5p, mmu-miR-142a-5p, mmu-miR-3473a, mmu-miR-539-5p, mmu-miR-150-5p,
mmu-miR-181c-3p, mmu-miR-25-3p, mmu-miR-291a-3p, mmu-miR-181a-5p, mmu-miR-7018-5p, mmu-miR-546, mmu-miR-434-3p, mmu-miR-3073a-3p, mmu-miR-1943-5p, mmu-miR-694, mmu-miR-466d-5p, mmu-miR-188-5p, mmu-miR-1903, mmu-miR-5098, mmu-miR-1187, mmu-miR-144-3p, mmu-miR-26b-5p, mmu-miR-1199-5p, mmu-miR-7650-3p, mmu-miR-690, mmu-miR-7116-3p, mmu-let-7e-5p, mmu-miR-466j, mmu-miR-203-5p, mmu-miR-30b-5p,
mmu-miR-466a-5p, mmu-miR-1961, mmu-miR-741-3p, mmu-miR-207, mmu-miR-7220-5p, mmu-miR-125b-2-3p, mmu-miR-363-5p, mmu-miR-429-3p, mmu-miR-375-3p, mmu-miR-1936, mmu-miR-7b-5p, mmu-miR-10b-5p, mmu-miR-485-5p, mmu-miR-22-3p, mmu-miR-743b-3p, mmu-miR-190a-5p, mmu-miR-34b-5p, mmu-miR-3093-3p, mmu-miR-148a-3p, mmu-miR-673-3p, mmu-miR-30a-5p, mmu-miR-211-5p, mmu-miR-218-5p, mmu-miR-3097-3p, mmu-miR-3095-3p,
mmu-miR-3065-5p, mmu-miR-466f-3p, mmu-miR-684, mmu-miR-205-5p, mmu-miR-466l-3p, mmu-miR-1a-3p, mmu-miR-27b-3p, mmu-miR-466d-3p, mmu-miR-669f-3p, mmu-miR-200a-3p, mmu-miR-706, mmu-miR-501-3p, mmu-miR-122-5p, mmu-let-7b-5p, mmu-miR-381-3p, mmu-miR-6998-3p, mmu-miR-204-5p, mmu-miR-882, mmu-miR-466m-3p, mmu-miR-329-3p, mmu-miR-15a-5p, mmu-miR-712-5p, mmu-let-7d-5p, mmu-miR-466k, mmu-miR-344c-3p,
mmu-miR-3064-5p, mmu-miR-3059-5p, mmu-miR-669m-3p, mmu-miR-1197-3p, mmu-miR-302b-3p, mmu-let-7g-5p, mmu-miR-1b-5p, mmu-miR-101a-3p, mmu-miR-7025-5p, mmu-miR-342-3p, mmu-miR-34a-5p, mmu-miR-3062-5p, mmu-miR-9-5p, mmu-miR-138-5p, mmu-miR-544-5p, mmu-miR-3473d, mmu-miR-466h-5p, mmu-miR-186-5p, mmu-miR-709, mmu-miR-185-5p, mmu-miR-743a-3p, mmu-miR-3069-3p, mmu-miR-466o-3p, mmu-let-7a-5p, mmu-miR-669n,
mmu-miR-3084-3p, mmu-miR-541-5p, mmu-miR-466m-5p, mmu-miR-466i-3p, mmu-miR-674-5p, mmu-miR-486a-5p, mmu-miR-181d-5p, mmu-miR-5125, mmu-miR-672-3p, mmu-miR-466i-5p, mmu-miR-3108-5p, mmu-miR-132-3p, mmu-miR-200c-3p, mmu-miR-743b-5p, mmu-miR-1927, mmu-miR-105, mmu-miR-210-3p, mmu-miR-5112, mmu-miR-717, mmu-miR-509-5p, mmu-miR-3085-3p, mmu-miR-340-5p, mmu-miR-669c-3p

microRNA set: transcription factor binding (GO:0008134)
